Organism: Sus scrofa
Source: Gene Ontology annotations
Aspect: molecular function
Evidence codes: IBA biological aspect of ancestor; IEA electronic annotation

Genes annotated directly (5):
- ALKBH1 (alkB homolog 1, histone H2A dioxygenase): enables, IEA; IBA
- FTO (FTO alpha-ketoglutarate dependent dioxygenase): enables, IEA
- ALKBH2 (alkB homolog 2, alpha-ketoglutarate dependent dioxygenase): enables, IEA; IBA
- ALKBH4 (alkB homolog 4, lysine demethylase): enables, IEA
- ALKBH3 (alkB homolog 3, alpha-ketoglutarate dependent dioxygenase): enables, IEA

GO term: broad specificity oxidative DNA demethylase activity
Catalysis of the reaction: a methylated nucleobase within DNA + 2-oxoglutarate + O2 = a nucleobase within DNA + formaldehyde + succinate + CO2. Catalyzes oxidative demethylation of the DNA base lesions N1- methyladenine, N3-methylcytosine, N1-methylguanine, and N3- methylthymine. Can also act of RNA.
Identifier: GO:0035516
Synonyms: 2-oxoglutarate-dependent DNA demethylase
Parent terms: is a 2-oxoglutarate-dependent dioxygenase activity; is a DNA demethylase activity
